# P00052 TGF beta signaling pathway

Organism: Mus musculus
Source: miEAA, miRWalk Pathways mature

microRNAs (50):
- mmu-let-7b-5p
- mmu-miR-106b-5p
- mmu-miR-122-5p
- mmu-miR-124-3p
- mmu-mir-132
- mmu-miR-132-3p
- mmu-miR-135a-5p
- mmu-miR-136-5p
- mmu-mir-137
- mmu-miR-140-5p
- mmu-miR-141-3p
- mmu-miR-145a-5p
- mmu-miR-149-5p
- mmu-miR-15a-5p
- mmu-miR-16-5p
- mmu-miR-17-5p
- mmu-miR-181a-5p
- mmu-miR-18a-5p
- mmu-miR-190a-5p
- mmu-miR-199a-3p
- mmu-miR-19b-3p
- mmu-miR-200b-3p
- mmu-miR-200c-3p
- mmu-miR-20a-5p
- mmu-miR-210-3p
- mmu-miR-223-3p
- mmu-miR-23b-3p
- mmu-miR-24-3p
- mmu-miR-26a-5p
- mmu-miR-27a-3p
- mmu-miR-27b-3p
- mmu-miR-297a-5p
- mmu-miR-29b-3p
- mmu-miR-301b-3p
- mmu-miR-30a-5p
- mmu-miR-30e-5p
- mmu-miR-324-3p
- mmu-miR-340-5p
- mmu-miR-34b-5p
- mmu-miR-34c-5p
- mmu-miR-370-3p
- mmu-miR-425-5p
- mmu-miR-451a
- mmu-miR-455-3p
- mmu-miR-503-5p
- mmu-miR-541-5p
- mmu-miR-758-3p
- mmu-miR-7b-5p
- mmu-miR-9-5p
- mmu-miR-93-5p
